Distemper
Homo sapiens, DisGeNET, all sources

UMLS: C0012754
Class: Disease or Syndrome

Score below 0.1, mostly text-mined (12):
NECTIN4, EDN1, EDNRA, IL4, IL6, IL7, IL10, IL12B, CD46, TNF, USF2, BECN1
